GO term: protein maturation
Species: Candida dubliniensis CD36
Database: Gene Ontology annotations
Description: Any process leading to the attainment of the full functional capacity of a protein.
Identifier: GO:0051604
Parent terms: is a protein metabolic process; part of gene expression
Child terms with annotated genes: protein folding (20); N-terminal protein amino acid acetylation (2); peptide pheromone maturation (1); protein processing (3); GPI anchored protein biosynthesis (4)
Aspect: biological process
Evidence codes: IEA electronic annotation

Genes annotated directly (2):
- IMP1 (endopeptidase catalytic subunit): acts upstream of or within, IEA
- IMP2 (endopeptidase catalytic subunit): acts upstream of or within, IEA

Further genes annotated to more specific terms (30):
- CD36_82180 (uncharacterized protein)
- CD36_53210 (uncharacterized protein)
- YDJ1 (type I HSP40 co-chaperone)
- CD36_34010 (uncharacterized protein)
- GIM5 (Gim5p)
- CD36_85520 (uncharacterized protein)
- CD36_80430 (uncharacterized protein)
- CD36_85090 (tubulin-binding prefolding complex subunit)
- HSP104 (chaperone ATPase)
- CD36_54810 (uncharacterized protein)
- CYP1 (peptidylprolyl isomerase)
- SSC1 (Hsp70 family ATPase)
- CD36_61570 (uncharacterized protein)
- CD36_10420 (tubulin-binding prefolding complex subunit)
- CD36_73550 (proteinase B)
- CD36_41660 (peptide alpha-N-acetyltransferase)
- MDJ1 (Mdj1p)
- CD36_51860 (uncharacterized protein)
- CD36_61230 (protein-S-isoprenylcysteine carboxyl O-methyltransferase)
- CD36_45330 (tubulin-binding prefolding complex subunit)
- CD36_50380 (uncharacterized protein)
- SPT14 (phosphatidylinositol N-acetylglucosaminyltransferase)
- MGE1 (Mge1p)
- CDC37 (Cdc37p)
- KEX2 (kexin)
- HSP60 (chaperone ATPase)
- CD36_61580 (uncharacterized protein)
- CD36_42130 (uncharacterized protein)
- CD36_10150 (aspartyl aminopeptidase)
- CD36_81040 (uncharacterized protein)
